Organism: Homo sapiens
Source: Harmonizome dataset Pathway Commons Protein-Protein Interactions
Set type: interacting protein
Association: protein-protein associations from low-throughput or high-throughput protein-protein interaction data
Measurement: association by data aggregation

Genes (231):
CNTN2, USP19, TRAF2, TRIM22, SDF2L1, MAP2K7, PDLIM7, TGM2, NR2C2, HSPA7, UBB, MAPK14, CALD1, SERPINH1, TUBB, FAM133B, TNIK, DNAJB11, ITGA4, UBE2N, COLGALT1, DNAJA1, TXNDC5, LDLR, ESR1,
HSPA13, ERC1, NPM1, CAD, HSP90AA1, NLK, HSPA5, G3BP1, RCN2, STUB1, LTN1, UBR2, RGMB, CSNK1A1, CEP97, BECN1, CACYBP, TLR4, TLR3, RPS27, CHUK, CHORDC1, C1QBP, SMAD6, FKBP4,
HSPA2, HYOU1, TBL1XR1, MOGS, H3C2, MYLK2, EVL, HSPH1, IFT54, TFIP11, TRIM5, EFTUD2, UBC, BST2, BMPR1B, YWHAE, RGMA, MORF4L2, UBE2V1, HSP90AB1, SLC1A2, CASC3, PDIA5, PPP5C, GTF2I,
FLNA, SIK3, UBA52, TOR1AIP2, RUVBL1, FN1, TNFRSF11A, MCRIP2, RNF126, CALU, POLR2E, BAG2, DDX6, PIAS3, TTN, SCRIB, MAP3K8, SPTAN1, IKBKB, HLA-A, ERP44, IL1R1, MAP2K3, EDEM3, TRAF6,
BIRC2, CHAF1B, RPTOR, SEC61A1, RUVBL2, DNAJC3, TGFB3, TANK, FLII, TUBA3C, SLC19A3, IKBKG, CCDC47, URI1, TTC4, SUMF2, SACK1H, CDC37, HDAC1, LGALS3BP, CLTC, PPP6C, IRAK2, TUBB4A, CALM1,
TBL1X, UNC45A, NF1, RPL23, MBD3, NFKB1, BMP4, TIRAP, CNOT6, SIK1, ATG5, NUDCD3, PFKL, AHSA1, TAB1, HSPA8, MAP2K4, BMPR1A, SUGT1, CDK11A, APP, ERBB4, SDF4, RPS27A, TIMM50,
UBR1, YWHAZ, CLGN, HSPA6, SIN3A, TOMM34, DAAM1, PDS5A, SAMHD1, SEH1L, MAP2K6, UBE2I, VIM, HSP90B1, HDAC5, EFEMP1, MAGT1, ACTG1, ATG13, DYNC1H1, HJV, TOR1A, SMAD7, G3BP2, HNRNPH1,
WNT1, EDARADD, STRAP, EIF2AK2, TGFB1, DYNC2I2, RPAP3, HDAC3, HIPK2, FKBP5, RIPK1, TGFBR1, MAPK11, TMEM43, TNF, AR, CST9L, SEC13, IRAK4, STAT3, TGFBR2, TAB3, LSM12, RBCK1, CALR,
JAK1, ITGB2, PPP2CB, TRIM38, HSPA9, ARAF, PPP2R1A, IRAK1, BMPR2, PRR14L, FOSL1, SDF2, MAP3K7, XIAP, BMP2, PTGES3, CS, TTC9C, MORF4L1, NUMBL, NCOR1, BIRC3, PRPF8, MALT1, SNRNP200,
CCDC117, SUMO2, ZBTB16, RIPK2, NUDC, EEF1A2

Gene list: TAB2
TGF-beta activated kinase 1/MAP3K7 binding protein 2. The protein encoded by this gene is an activator of MAP3K7/TAK1, which is required for for the IL-1 induced activation of nuclear factor kappaB and MAPK8/JNK. This protein forms a kinase complex with TRAF6, MAP3K7 and TAB1, and it thus serves as an adaptor that links MAP3K7 and TRAF6. This protein, along with TAB1 and MAP3K7, also participates in the signal transduction induced by TNFSF11/RANKl through the activation of the receptor activator of NF-kappaB (TNFRSF11A/RANK), which may regulate the development and function of osteoclasts. Studies of the related mouse protein indicate that it functions to protect against liver damage caused by chemical stressors. Mutations in this gene cause congenital heart defects, multiple types, 2 (CHTD2). Alternative splicing results in multiple transcript variants. [provided by RefSeq, May 2014] (NCBI Entrez Gene Database, 23118)
Link: http://www.ncbi.nlm.nih.gov/gene/23118
